# queuine import across plasma membrane

Organism: Schizosaccharomyces pombe
Source: Gene Ontology annotations
Aspect: biological process
Evidence codes: IMP mutant phenotype

The directed movement of queuine from outside of a cell, across the plasma membrane and into the cytosol.

Genes annotated directly (1):
- SPOM_SPCC320.08 (transporter): involved in, IMP PMID:40526720

Identifier: GO:0160284
Parent terms: is a nitrogen compound transport; is a import across plasma membrane
